Organism: Homo sapiens
Source: ChEA3 tissue library, liver
Content: genes co-expressed with the factor in samples of this tissue

Co-expressed genes (300):
HPS5, LBP, SERPINA3, LRG1, EDEM1, H6PD, RPRD1B, SLC39A14, OSBP, DHODH, NAMPT, ABLIM3, SLC35C1, CREB3L3, SIRPA, KLHL25, TMEM33, SLC2A10, PPP2R1B, KDSR, TMED5, IFNAR1, SRPRA, SERPINA10, HP,
RAB27A, SLC5A6, PRKAA1, CRP, C9, LMAN1, MAN1A1, C4A, DNAH5, CCDC71L, SLC13A5, CP, TPST1, MTRR, ERLIN1, AVPR1A, MBNL2, CFH, C4B, PAK2, IL13RA1, NNMT, MANEA, ITGA1, STOM,
MKX, KNDC1, ACSL1, RALGAPA2, CD302, PAPSS2, CPN2, LPCAT3, KLF11, TMED7, HIPK2, TGM2, CASP4, ITIH4, PID1, FICD, IGSF9, EDEM3, CLOCK, TLCD2, CPN1, APMAP, AOX1, DUSP3, ZBTB21,
ARHGEF12, MOCOS, CFI, FNDC4, MCC, IL4R, SLC33A1, SLC44A1, MTDH, PC, FGA, MCFD2, ZCCHC24, IP6K3, NLN, COG3, IDH2, SETD7, RUFY3, C1RL, STEAP3, USP38, RPSAP64, SLC30A7, EIF5,
GOLPH3, SLC1A1, IDE, ST6GAL1, SLC7A2, PIK3AP1, RP11-90O23.1, MEGF9, SGK2, SORBS1, IL1R1, GK, PTPN3, FAM20A, ATF5, C6, CRK, WDR72, MFSD2A, SERPING1, UFL1, GPR137C, C1R, SLC27A2, MLXIP,
ACVR1B, SSR1, F9, SPCS3, SLC43A3, SGPP1, RP11-530N7.2, WSB2, RP11-1259L22.2, IGF1, ETS2, TNFRSF1A, FHIP2A, CFB, BCL3, FNDC3B, PLSCR4, GAREM1, ORM1, C1S, SEC24D, SLC16A7, INSR, PHYKPL, SLC9B2,
SLC10A7, CFHR3, ADRA1B, APBB1IP, PNKD, FAM120A, GCH1, KCNT2, ITIH3, PXDC1, RIPK1, FGG, SPATA13, KPNA1, FLOT2, NADK, PITPNB, C8B, ABCA5, NACC2, ARFGAP3, EXT1, ABCC9, RAB14, INHBE,
CMTM6, SGK1, SNX19, C3, HPX, NXNL2, PLA2G2A, ORM2, HTRA1, PCCA, ZC3H13, DTX1, ABCA1, CYP8B1, PRKAR2A, RHBDD1, SEC23IP, OSMR, SLC17A2, GPHN, CRPP1, SLITRK3, GLT1D1, RP13-210D15.8, RPL7AP34,
WDR19, CHUK, LPO, RP11-472F14.4, C4BPB, ADRA1A, ADGRA3, UNC5CL, ENTPD7, PCSK6, TXNDC11, ANTXR2, CMPK1, LPGAT1, ERO1B, ALPL, GPR37, SERBP1P6, ICAM1, MYO1B, TXLNA, DPAGT1, SNX10, SS18, LOC102723475,
PDC, LONP2, C4B_2, CYP21A1P, RAB6A, RXRA, RP11-405L18.4, STOX2, HSD17B4, ITSN1, BPNT2, UTP25, PROS1, STEAP4, HSPA9, LYVE1, AKAP7, MAN1A2, MCCC2, RP11-15B17.2, VNN3P, USO1, SPATA6L, ZNRF2, RP1-7G5.5,
FNDC3A, CYP21A2, SOCS3, FGL1, C8A, SHFL, GMNC, MTUS1, CPD, AC005077.7, SLC31A1, CTBS, SYN1, PRG4, F8, SLC35D1, NOS1AP, ADGRL2, ALDH4A1, SELENOI, CCDC149, TMEM100, SYT9, HIPK3, ATP5F1AP3,
ZMPSTE24, ANKRD12, ATP13A3, VPS13D, NID1, PPM1E, SAMD5, MAP3K5, SHROOM1, RP5-1142J19.2, LIMK2, SPATA46, SLC9A8, IL7, CEACAM16, ACACB, KIAA1671, FOSL1P1, TEX2, RP11-685B14.3, LARP1B, BMP10, CFHR4, MAPRE3, FAM169BP

Transcription factor: STAT3 (signal transducer and activator of transcription 3)
